Gene list: Essential Tremor
Organism: Homo sapiens
Source: Harmonizome dataset HuGE Navigator Gene-Phenotype Associations
Set type: phenotype
Association: gene-phenotype associations by automated GWAS curation
Measurement: genetic association by text-mining
A movement disorder that causes involuntary tremors, especially in the hands. It occurs alone without other neurological signs and symptoms. (Human Disease Ontology, DOID_4990)

Genes (32):
- A2M (alpha-2-macroglobulin)
- ADH1B (alcohol dehydrogenase 1B (class I), beta polypeptide)
- ALAD (aminolevulinate dehydratase)
- APOB (apolipoprotein B)
- CYP2C19 (cytochrome P450 family 2 subfamily C member 19)
- CYP2C8 (cytochrome P450 family 2 subfamily C member 8)
- CYP2C9 (cytochrome P450 family 2 subfamily C member 9)
- DRD3 (dopamine receptor D3)
- ETM2 (essential tremor 2)
- FMR1 (fragile X messenger ribonucleoprotein 1)
- FUS (FUS DNA/RNA binding protein)
- GABARAP (GABA type A receptor-associated protein)
- GABRA1 (gamma-aminobutyric acid type A receptor subunit alpha1)
- GABRA4 (gamma-aminobutyric acid type A receptor subunit alpha4)
- GABRE (gamma-aminobutyric acid type A receptor subunit epsilon)
- GABRQ (gamma-aminobutyric acid type A receptor subunit theta)
- GBA1 (glucosylceramidase beta 1)
- GSTP1 (glutathione S-transferase pi 1)
- HNMT (histamine N-methyltransferase)
- LINGO1 (leucine rich repeat and Ig domain containing 1)
- LINGO2 (leucine rich repeat and Ig domain containing 2)
- LINGO4 (leucine rich repeat and Ig domain containing 4)
- LRRK2 (leucine rich repeat kinase 2)
- MAPT (microtubule associated protein tau)
- MTHFR (methylenetetrahydrofolate reductase)
- PON1 (paraoxonase 1)
- PPP2R2B (protein phosphatase 2 regulatory subunit Bbeta)
- PRKN (parkin RBR E3 ubiquitin protein ligase)
- SCN8A (sodium voltage-gated channel alpha subunit 8)
- SLC1A2 (solute carrier family 1 member 2)
- SNCA (synuclein alpha)
- USP9Y (ubiquitin specific peptidase 9 Y-linked)
